9-cis-Retinal
Homo sapiens, Harmonizome dataset HMDB Metabolites of Enzymes

A retinal in which the double bond at position 9 has cis configuration, whilst the remaining acyclic double bonds have trans configuration. (Chemical Entities of Biological Interest Ontology, CHEBI_78273)

Link: http://www.hmdb.ca/metabolites/HMDB06218
Set type: metabolite
Association: protein-metabolite associations by manual literature curation
Measurement: association by literature curation

Genes (11):
- ADH5 (alcohol dehydrogenase 5 (class III), chi polypeptide)
- ADH1B (alcohol dehydrogenase 1B (class I), beta polypeptide)
- ADH1A (alcohol dehydrogenase 1A (class I), alpha polypeptide)
- ALDH1A2 (aldehyde dehydrogenase 1 family member A2)
- AKAP10 (A-kinase anchoring protein 10)
- ADH7 (alcohol dehydrogenase 7 (class IV), mu or sigma polypeptide)
- ALDH1A1 (aldehyde dehydrogenase 1 family member A1)
- ADH6 (alcohol dehydrogenase 6 (class V))
- ADH1C (alcohol dehydrogenase 1C (class I), gamma polypeptide)
- ALDH8A1 (aldehyde dehydrogenase 8 family member A1)
- BCO1 (beta-carotene oxygenase 1)
